# regulation of ubiquitin-dependent protein catabolic process (GO:2000058)

Organism: Mus musculus
Source: miEAA, GO Annotations indirect mature

microRNAs (11):
mmu-miR-10a-5p, mmu-miR-10b-5p, mmu-miR-136-5p, mmu-miR-181a-5p, mmu-miR-3072-3p, mmu-miR-3073a-5p, mmu-miR-331-3p, mmu-miR-339-5p, mmu-miR-340-5p, mmu-miR-665-3p, mmu-miR-706
